# TG(18:1(11Z)/22:2(13Z,16Z)/22:1(13Z))

Organism: Homo sapiens
Source: Harmonizome dataset HMDB Metabolites of Enzymes
Set type: metabolite
Association: protein-metabolite associations by manual literature curation
Measurement: association by literature curation

Genes (34):
- APOA1 (apolipoprotein A1)
- APOA4 (apolipoprotein A4)
- APOA5 (apolipoprotein A5)
- APOB (apolipoprotein B)
- APOC3 (apolipoprotein C3)
- APOE (apolipoprotein E)
- CD36 (CD36 molecule (CD36 blood group))
- CEL (carboxyl ester lipase)
- CES1 (carboxylesterase 1)
- CETP (cholesteryl ester transfer protein)
- CPT1A (carnitine palmitoyltransferase 1A)
- CPT1B (carnitine palmitoyltransferase 1B)
- CPT2 (carnitine palmitoyltransferase 2)
- DGAT1 (diacylglycerol O-acyltransferase 1)
- DGAT2 (diacylglycerol O-acyltransferase 2)
- LIPA (lipase A, lysosomal acid type)
- LIPC (lipase C, hepatic type)
- LIPE (lipase E, hormone sensitive type)
- LIPF (lipase F, gastric type)
- LIPG (lipase G, endothelial type)
- LPL (lipoprotein lipase)
- MGLL (monoglyceride lipase)
- MOGAT1 (monoacylglycerol O-acyltransferase 1)
- MOGAT2 (monoacylglycerol O-acyltransferase 2)
- MOGAT3 (monoacylglycerol O-acyltransferase 3)
- MTTP (microsomal triglyceride transfer protein)
- P4HB (prolyl 4-hydroxylase subunit beta)
- PLB1 (phospholipase B1)
- PNLIP (pancreatic lipase)
- PNLIPRP1 (pancreatic lipase related protein 1)
- PNLIPRP2 (pancreatic lipase related protein 2 (gene/pseudogene))
- PNPLA3 (patatin like domain 3, 1-acylglycerol-3-phosphate O-acyltransferase)
- PNPLA4 (patatin like domain 4, phospholipase and triacylglycerol lipase)
- SLC27A1 (solute carrier family 27 member 1)

Link: http://www.hmdb.ca/metabolites/HMDB49496
